GO term: microtubule-based transport
Species: Drosophila melanogaster
Database: Gene Ontology annotations
Description: A microtubule-based process that results in the transport of organelles, other microtubules, or other cellular components. Examples include motor-driven movement along microtubules and movement driven by polymerization or depolymerization of microtubules.
Identifier: GO:0099111
Parent terms: is a transport
Child terms with annotated genes: epithelial cilium movement involved in extracellular fluid movement (1); transport along microtubule (107); microtubule-based protein transport (5)
Aspect: biological process
Evidence codes: IMP mutant phenotype

Genes annotated directly (1):
- jvl (javelin-like): involved in, IMP PMID:21989913

Further genes annotated to more specific terms (108):
jar, CG13531, DCTN1-p150, BORCS7, Marf, Lsd-2, bdl, IFT52, dop, htt, BORCS5, unc-104, Oseg1, Miro, IFT43, IFT54, Kif3C, CG6652, Cln3, syd, klar, CG15701, CG3769, CG42366, Sdic3,
Sec5, Cluap1, Ttc30, Atg1, Oseg5, Vamp7, Rab1, Lis-1, Klp68D, didum, IFT20, ATP6AP2, halo, IFT57, BORCS6, fh, CG13074, Dhc64C, Dlc90F, Khc, btv, Oseg2, SdicA, Liprin-alpha, Dlic,
Arp1, Mob4, Klp64D, fu, pk, Arl8, DCTN3-p24, Dred, Unc-76, Lrrk, CG14043, sw, nudE, CG42837, dila, DCTN6-p27, DCTN4-p62, Vap33, Dhc98D, DCTN5-p25, CG8004, SdicC, CG32137, cpa, IFT46,
Sac1, Aplip1, Blos2, Oseg4, stai, Ttc26, rempA, Oseg6, milt, g, CG7744, futsch, cpb, Ccdc39, DCTN2-p50, cos, Dhc62B, stau, Blos3, Kap3, CG32590, Pink1, SdicB, Arp10, Klp98A,
nompB, kl-2, CG10681, Cby, BicD, egl, Blos1, Snapin
